PLAU (human)
Homo sapiens, Enrichr library TRANSFAC and JASPAR PWMs

Set type: genes with a predicted binding motif of a transcription factor near the promoter
Resource: http://jaspar.genereg.net/html/DOWNLOAD/

Genes (1362):
SEPTIN2, MARCHF6, AAGAB, AARSD1, AASDH, AASDHPPT, AASS, ABCC10, ABCG2, ABHD16A, ABHD6, ABITRAM, ABTB1, ACAT2, ACD, ACOX3, ACTR3B, ACVR1C, ADA2, ADAM9, ADAMTS18, ADAMTS6, ADAP2, ADAT1, ADCK5,
ADCY5, ADCY8, ADHFE1, ADNP2, ADRB2, AEBP2, AHCYL1, AHI1, AIMP2, AKAP17A, AKT1S1, ALDH1L1, ALDH3B1, ALDH6A1, ALG2, ALG5, ALKBH7, ALS2, ALYREF, AMPD3, ANK2, ANKRA2, ANKRD28, ANKRD37, ANP32B,
AP1AR, AP1G1, AP2B1, AP3M2, APBA3, APCDD1, APEX1, APIP, APOC2, APOO, APTX, ARCN1, AREG, ARG2, ARHGDIB, ARHGEF16, ARHGEF7, ARIH1, ARL5A, ARV1, ASB16-AS1, ASB3, ASNS, ASPHD1, ASXL3,
ATAT1, ATF6, ATG3, ATP1B3, ATP2A2, ATP5F1D, ATP5MC1, ATP5ME, ATP6V1A, ATP6V1B2, ATP6V1G1, ATP9B, ATRX, AUP1, AURKA, AURKAIP1, AURKC, AVPI1, AZI2, B3GALNT2, B3GAT3, B3GNT4, BAAT, BACH2, BANF2,
BAP1, BARHL2, BAZ2A, BCAS2, BCL11A, BCL9L, BDNF, BDP1, BEST3, BET1L, BIRC2, BLK, BLTP2, BOP1, BORCS5, BORCS6, BRAF, BRCA1, BRD2, BRD3, BRF1, BRK1, BTBD18, BTBD9, BTG1,
C11orf87, C12orf43, C12orf60, C14orf39, C18orf32, C1orf216, C1orf35, C1orf74, C1QTNF1, C22orf42, C22orf46P, C2orf66, C2orf69, C4A, C4B, C5orf15, C9, C9orf72, CA6, CAB39, CACNA1C, CACNB2, CALCA, CALCOCO1, CALM2,
CALML4, CAMK2D, CAPN3, CARD19, CARNMT1, CARS2, CASKIN2, CASP9, CBLB, CBLL2, CBX4, CBY3, CCAR1, CCDC124, CCDC144NL, CCDC169, CCDC169-SOHLH2, CCDC24, CCDC30, CCDC43, CCDC47, CCDC68, CCDC77, CCER1, CCK,
CCL25, CCL4, CCN4, CCNA2, CCNI, CCT4, CD248, CD2AP, CD5, CD7, CD86, CDADC1, CDC14B, CDC37, CDC5L, CDH13, CDH26, CDIN1, CDIP1, CDIPT, CDK13, CDK2AP2, CDKN2A, CDNF, CDO1,
CDS1, CELF6, CENPE, CENPQ, CENPW, CEP120, CEP15, CEP57, CEP95, CERT1, CFAP47, CFP, CGA, CGB1, CHCHD2, CHEK1, CHMP1B, CHMP3, CHPF, CHTOP, CILP2, CINP, CIPC, CKS2, CLCN3,
CLCNKB, CLDN15, CLDN3, CLDN6, CLK4, CLPSL1, CLPTM1, CLSTN2, CLSTN3, CLTB, CLTC, CLUL1, CMC2, CMIP, CMTM6, CNDP2, CNNM4, CNPY1, CNR1, COA4, COA6, COL20A1, COLGALT1, COPE, COPS3,
COQ7, COX18, COX7B, COXFA4L3, CPA5, CPS1, CPXM2, CRB3, CREB3L2, CREBZF, CRELD1, CREM, CRH, CRK, CSAG1, CSDC2, CSNK1G2, CSRP2, CSTF1, CSTF3, CTC1, CTDNEP1, CTDP1, CTTN, CTU2,
CUL4B, CUTA, CWC15, CXCL16, CXCL2, CXorf38, CYCS, CYP11B2, CYP20A1, CZIB, DAAM2, DAND5, DAP, DBP, DCAF4, DCAF8L1, DCP1A, DCTN4, DCUN1D3, DCUN1D5, DDO, DDX10, DDX3Y, DDX42, DDX49,
DDX5, DDX51, DDX53, DEDD2, DENND6A, DEPDC4, DESI1, DHRS1, DHRS7B, DHX36, DIO2, DIP2C, DIRAS1, DKK1, DMBT1, DMD, DMTF1, DNAI3, DNAJA2, DNAJB5, DNAJB6, DNAJC27, DOCK9, DPH3, DPYSL3,
DSTYK, DUS2, DUS3L, DUSP1, DUSP14, DUSP22, DUSP8, DVL1, DXO, DYNLL1, DYRK1A, EARS2, EBF1, ECE1, ECHS1, EDARADD, EEF1AKMT3, EEF2, EFCAB14, EGR1, EGR3, EGR4, EIF1AX, EIF2A, EIF2AK4,
EIF3H, EIF4E3, ELAVL1, ELL2, ELP2, ELP5, EMC10, EMC2, EMC3, EMC4, EMC8, EMD, EMILIN2, ENDOV, ENO3, ENSA, EPB41, EPM2AIP1, ERI3, ESS2, ESYT1, ESYT2, ETV2, ETV6, EVI5L,
EXD1, EXO1, EXOC6B, F7, FAAH2, FADS1, FAHD2A, FAM107A, FAM131A, FAM163B, FAM174A, FAM177A1, FAM220A, FAM50A, FAM76B, FAM89B, FAM91A1, FANCA, FANCD2, FANCM, FARP1, FARSA, FBLN7, FBXL20, FBXO34,
FBXO45, FBXW5, FCN3, FCRL4, FEM1A, FEZF1, FFAR3, FGF19, FGF6, FGFR4, FHIP1A, FKBP3, FLII, FLNA, FLT1, FMC1, FMOD, FN1, FN3K, FN3KRP, FNDC1, FOS, FOSB, FOSL1, FOSL2,
FOXA1, FOXP1, FOXP2, FOXRED1, FRAT1, FREY1, FSCN1, FSTL4, FSTL5, FZR1, G3BP2, GABARAPL1, GALC, GALNT11, GALNT4, GALP, GAPDHS, GART, GATA2, GCC1, GCNT7, GDAP2, GDF15, GDPGP1, GEM,
GEMIN8, GGA1, GGT1, GGTLC2, GIMAP8, GJA4, GK, GLCE, GLOD4, GLRX2, GLT6D1, GLYR1, GMNC, GMPPA, GNAS, GNB4, GNG10, GNG4, GNG7, GNRH2, GOLGA8A, GOLGA8B, GOLPH3, GORAB, GOT2,
GPANK1, GPBP1, GPCPD1, GPN3, GPR146, GPR3, GPR6, GPR68, GPSM3, GRB10, GRK6, GRPR, GSAP, GSTA4, GSTO2, GTF2A1, GTF2B, GTF2F1, GTF2F2, GTF2H1, GTF3C1, GUCA2A, GUCA2B, GUK1, H2AC16,
H2AC6, H2BC11, H2BC12, H2BC8, H3C14, H3C15, HAGH, HAS1, HAS2, HAUS2, HAUS5, HBG2, HCFC1, HCN2, HDLBP, HDX, HEATR1, HECA, HES4, HK2, HM13, HMGB1, HMGN5, HMGXB4, HNRNPUL1,
HNRNPUL2, HOMER1, HOXC10, HOXC4, HOXD3, HOXD8, HPD, HPS5, HS3ST2, HS3ST3A1, HS6ST1, HSD17B7, HSD3B2, HSFX1, HSFX2, HSP90AB1, HSPA14, HSPA5, HSPA9, HSPBAP1, HSPH1, HTR1D, HYAL3, HYI, ICA1,
ICE1, ID1, IDH3G, IDI1, IFI27L1, IFI30, IFNL2, IFRD1, IFT20, IFT27, IFT56, IGSF8, IHH, IKBKB, IL10RA, IL17C, IL21R, IL23A, IL32, IL4I1, IL4R, IMPDH2, ING4, INHA, INIP,
INPP5A, INTS2, INTS7, IPO11, IRF2BP1, IRF6, IRGQ, IRX4, ISG20, ISG20L2, ISL2, ITGA11, ITGA7, ITGAE, ITPR1, IZUMO1, JADE2, JAK2, JMJD8, JOSD1, JOSD2, JUND, KAT2A, KATNIP, KCNAB2,
KCNF1, KCNH5, KCNJ8, KCNN4, KCTD1, KCTD20, KCTD7, KDM4C, KDM5B, KIAA0930, KIAA1217, KICS2, KIF11, KIF15, KIF1A, KIF5C, KISS1, KLC1, KLC4, KLF11, KLF13, KLHL12, KLHL21, KLK8, KMT2C,
KMT2E, KRT17, KRT80, KRTAP10-5, KRTAP12-3, KRTAP9-8, KYAT1, LAP3, LARP1B, LARP7, LCLAT1, LCNL1, LDAH, LDB1, LDLRAD4, LEFTY1, LEKR1, LETM2, LGALS9B, LGALS9C, LGR5, LIG4, LIMS3, LIPE, LMBR1,
LMCD1, LMOD2, LMTK2, LOC100287428, LORICRIN, LOXL3, LPP, LRRC8A, LRRC8C, LRRTM2, LSM10, LTBP1, LUZP1, LYPD6B, LYSET, LYST, LYZL6, MAF, MAFF, MAFG, MAGEA5P, MAGEA6, MAGEA9, MAGEA9B, MAGEC3,
MAMDC4, MAMSTR, MAOA, MAP1LC3A, MAP2K1, MAP2K3, MAPDA, MAPK8IP2, MAPK8IP3, MAPK9, MAPKAPK5, MBD3L2, MBD4, MCAM, MCF2L, MCM10, MCM2, MCM5, MCU, MDN1, MED18, MED29, MED30, MED31, MEPCE,
METTL13, METTL17, METTL25, METTL27, MEX3B, MFSD6, MGAT5B, MGME1, MICAL1, MIEF2, MIER3, MIMS1, MITF, MIX23, MLF1, MLF2, MLH1, MMP1, MOAP1, MON1B, MORF4L2, MOV10L1, MPDZ, MRGPRE, MRGPRF,
MRPS10, MRPS15, MSANTD2, MSI2, MSMO1, MTCL1, MTHFSD, MTMR12, MTTP, MTURN, MTX3, MUC1, MUC6, MVD, MVK, MYH10, MYORG, MYRF, MZF1, N4BP1, NAA80, NAF1, NASP, NAT1, NAT14,
NAV2, NBR1, NCBP1, NCOA7, NCR2, NDUFB2, NDUFV3, NEDD1, NEK9, NEURL1B, NEUROD4, NF1, NF2, NFKB2, NFX1, NID1, NIF3L1, NKAP, NKRF, NLRP2, NMNAT1, NMRK1, NNMT, NOAZFP, NOC4L,
NOCT, NOL11, NOL4, NOLC1, NOP53, NOP9, NPAS4, NR2C1, NR2E1, NR4A1, NR4A2, NR4A3, NR6A1, NRN1, NSD2, NSD3, NSMCE1, NSMF, NSUN7, NTMT1, NTPCR, NUBPL, NUDT18, NUDT2, NUFIP1,
NUP133, NUP214, NUP98, OBSL1, OCEL1, OCIAD1, OCM, OCSTAMP, OGDH, OLIG3, OPA3, OR56A1, ORAI1, ORMDL2, OTOA, OTOF, OTUB2, OTUD6B, OXSR1, P2RY11, PABIR1, PABIR3, PABPC1, PAFAH1B1, PAGR1,
PAK1, PAK6-AS1, PAQR3, PARD6A, PARVG, PAX6, PAX9, PBK, PCDH8, PCDHGA11, PCK1, PCNT, PCNX4, PCSK1, PDCD7, PDE4DIP, PDE7A, PDE7B, PDP1, PDS5A, PDZD7, PDZD8, PEBP1, PEG3, PER1,
PERP, PEX11G, PFAS, PFN3, PGAP2, PHACTR2, PHACTR3, PHF7, PHF8, PHLDB2, PHYH, PIGA, PIGP, PINX1, PITPNA, PITX2, PKP4, PLA2G2A, PLCD3, PLEK2, PLEKHB1, PLEKHH3, PLGRKT, PLPP3, PLPPR4,
PLSCR2, PMEPA1, PMS1, PMVK, PNMA3, PNPLA4, POC1B, POGLUT1, POLA1, POLB, POLDIP3, POLR1H, POP5, POTEB, POU5F1, PPA1, PPARGC1A, PPFIBP1, PPIL3, PPM1A, PPM1D, PPP1R10, PPP1R12C, PPP1R15A, PPP1R2,
PPP6C, PPP6R3, PRB3, PRC1, PRCC, PRELID1, PRKAG2, PRKAR1A, PRKCZ, PRKG1, PRMT9, PRND, PROCR, PROK2, PROX1, PRPF4, PRR23C, PRR3, PRSS27, PRX, PSENEN, PSMA3, PSMB11, PSME3, PSMG2,
PTH2, PTMA, PTOV1, PTPRS, PTPRU, PTRH1, PUM3, PURB, PWWP2B, QPCTL, RAB11FIP3, RAB17, RAB21, RAB25, RAB30, RAB39A, RAB5IF, RAB6A, RAB7A, RABGGTA, RAD23A, RAD51C, RALGAPA1, RALGDS, RAMAC,
RANBP1, RAP2A, RAPGEF6, RB1, RBBP6, RBKS, RBM22, RBM42, RBP5, RCAN1, RCE1, RDH13, REL, RELB, RELT, RETREG1, RFNG, RFX1, RGPD2, RHOV, RIC8A, RIC8B, RIMS3, RING1, RND1,
RNF138, RNF139, RNF166, RNF170, RNF19A, RNF20, RNF44, RNF7, RNH1, RNMT, RNPS1, RP9, RPH3AL, RPL13, RPL18, RPL21, RPL3, RPL41, RPL9, RPLP2, RPP14, RPP25, RPRD1A, RPS14, RPS27,
RPS29, RPS3A, RPS9, RPUSD1, RRP1, RTP1, RUSC1, S100PBP, S1PR2, SAAL1, SAMD10, SAP25, SARNP, SCAF11, SCFD1, SCMH1, SCN2B, SCRT1, SCYL2, SCYL3, SDF2, SEC14L1, SEC24C, SELENOK, SELENOO,
SELENOS, SEMA4C, SENP2, SERPINB7, SETD3, SEZ6L2, SF1, SF3A1, SGIP1, SGK3, SGO1, SH2B2, SH3KBP1, SHMT1, SIAH1, SIDT2, SIK1, SIK2, SIK3, SINHCAF, SIRT1, SKAP2, SKIL, SLBP, SLC10A7,
SLC16A11, SLC24A5, SLC25A14, SLC25A17, SLC25A22, SLC25A25, SLC25A33, SLC25A36, SLC25A37, SLC27A4, SLC31A1, SLC35B3, SLC46A3, SLC66A2, SLC6A17, SLC8A3, SLC9B1, SMC5, SMCHD1, SNAP25, SND1, SNRNP27, SNRNP40, SNRPD2, SNX5,
SON, SOX30, SOX9, SP140, SPAG4, SPAG6, SPATA6, SPATA7, SPATC1L, SPC24, SPG21, SPG7, SPHK2, SPIRE1, SPIRE2, SPMIP3, SPOPL, SRC, SRRD, SRSF5, SSH1, SST, SSTR2, ST13, ST3GAL5,
ST6GAL1, ST8SIA2, STAG3L1, STAG3L2, STAG3L3, STAG3L4, STARD3NL, STAT3, STOM, STRADB, STX12, STXBP3, SULT4A1, SUMF1, SUMO3, SUN1, SUPT6H, SUV39H2, SYAP1, SYN1, SYNCRIP, SYNGAP1, SYNGR1, SYNPO, SYNPO2,
TAC1, TACR1, TAF10, TAF4B, TARP, TBC1D1, TBC1D14, TBC1D17, TBC1D32, TCAIM, TCEANC, TCF3, TCF7L2, TDG, TEAD1, TEN1, TET2, TEX14, TFDP1, TFRC, TGFBR1, TGIF2, TGIF2-RAB5IF, TGIF2LX, TGIF2LY,
TH, THADA, THAP3, THAP4, THEMIS, THOC1, TIGAR, TIMM10B, TIPRL, TLCD3A, TLE3, TM2D2, TMED4, TMED7, TMED7-TICAM2, TMEM120B, TMEM128, TMEM129, TMEM144, TMEM147, TMEM169, TMEM183BP, TMEM187, TMEM198, TMEM242,
TMEM259, TMEM39A, TMEM39B, TMEM59, TMEM9, TMF1, TMTC4, TMUB1, TMUB2, TNFAIP1, TNNC2, TNRC6B, TP53INP2, TPT1, TRA2A, TRAPPC1, TRAPPC4, TREML2, TRIM22, TRIM26, TRIM28, TRIM39, TRIM46, TRIM47, TRIM66,
TRMT10A, TRMT44, TSC22D2, TSC22D3, TSPAN19, TSPAN31, TSPYL2, TTC1, TTC16, TTC3, TTC39A, TTF1, TTLL7, TUBB2A, TUBB2B, TUBD1, TXLNGY, TXNL1, UBAC1, UBALD1, UBE2H, UBE2J1, UBE2O, UBE2S, UBE2V1,
UBN1, UBQLN1, UBQLN3, UBTD1, UBXN6, UCN, UNC119B, UNC13D, UPF1, UQCRB, USP36, USP37, USP48, USP51, USP8, USP9X, UTP15, UTP23, VASP, VCPKMT, VCY, VCY1B, VDR, VGF, VGLL4,
VPS37B, VPS53, WASHC3, WBP11, WDFY2, WDR6, WDR82, WDR83, WFDC3, WIPF2, WNT1, WNT10A, WSB1, XBP1, XPNPEP3, XRCC2, XRCC6, XRN2, YME1L1, YPEL5, YTHDC1, YTHDC2, YTHDF1, YTHDF3, YWHAQ,
YWHAZ, YY1, ZBTB11, ZBTB25, ZBTB37, ZC3H3, ZC3H4, ZCCHC17, ZCWPW1, ZDBF2, ZDHHC13, ZDHHC7, ZFAND2B, ZFAND5, ZFHX3, ZFP30, ZFP36L1, ZFP90, ZFX, ZFY, ZFYVE27, ZIM2, ZMIZ1, ZMYND15, ZNF10,
ZNF133, ZNF143, ZNF165, ZNF180, ZNF182, ZNF200, ZNF225, ZNF239, ZNF25, ZNF266, ZNF28, ZNF317, ZNF331, ZNF335, ZNF34, ZNF396, ZNF410, ZNF426, ZNF432, ZNF449, ZNF460, ZNF468, ZNF473, ZNF493, ZNF501,
ZNF511, ZNF516, ZNF526, ZNF547, ZNF555, ZNF561, ZNF565, ZNF567, ZNF57, ZNF571, ZNF575, ZNF576, ZNF593, ZNF595, ZNF598, ZNF610, ZNF678, ZNF687, ZNF71, ZNF718, ZNF75A, ZNF76, ZNF77, ZNF772, ZNF780B,
ZNF783, ZNF823, ZNF83, ZNF839, ZNF845, ZNF875, ZNG1A, ZNHIT2, ZNHIT6, ZSCAN22, ZXDC, ZZEF1
